Apoptosis suppressors, FerrDb: gene and evidence
Organism: Homo sapiens

WNT16: GOBP: negative regulation of apoptotic process [WNT16 inhibits Apoptosis; go]
GHRL: GOBP: negative regulation of apoptotic process [GHRL inhibits Apoptosis; go]
PRELID1: GOBP: negative regulation of apoptotic process [PRELID1 inhibits Apoptosis; go]
LHX3: GOBP: negative regulation of apoptotic process [LHX3 inhibits Apoptosis; go]
HIGD1A: GOBP: negative regulation of apoptotic process [HIGD1A inhibits Apoptosis; go]
HEY2: GOBP: negative regulation of apoptotic process [HEY2 inhibits Apoptosis; go]
TNFRSF10D: GOBP: negative regulation of apoptotic process [TNFRSF10D inhibits Apoptosis; go]
TNFAIP8: GOBP: negative regulation of apoptotic process [TNFAIP8 inhibits Apoptosis; go]
DNAJB6: GOBP: negative regulation of apoptotic process [DNAJB6 inhibits Apoptosis; go]
SYNE1: GOBP: negative regulation of apoptotic process [SYNE1 inhibits Apoptosis; go]
STAMBP: GOBP: negative regulation of apoptotic process [STAMBP inhibits Apoptosis; go]
DOCK8: GOBP: negative regulation of apoptotic process [DOCK8 inhibits Apoptosis; go]
HIP1R: GOBP: negative regulation of apoptotic process [HIP1R inhibits Apoptosis; go]
PLXND1: GOBP: negative regulation of apoptotic process [PLXND1 inhibits Apoptosis; go]
MALT1: GOBP: negative regulation of apoptotic process [MALT1 inhibits Apoptosis; go]
SIRT4: GOBP: negative regulation of apoptotic process [SIRT4 inhibits Apoptosis; go]
SLC25A27: GOBP: negative regulation of apoptotic process [SLC25A27 inhibits Apoptosis; go]
PRAMEF17: GOBP: negative regulation of apoptotic process [PRAMEF17 inhibits Apoptosis; go]
PROP1: GOBP: negative regulation of apoptotic process [PROP1 inhibits Apoptosis; go]
PRKCA: GOBP: negative regulation of apoptotic process [PRKCA inhibits Apoptosis; go]
ZPR1: GOBP: negative regulation of apoptotic process [ZPR1 inhibits Apoptosis; go]
PRAMEF20: GOBP: negative regulation of apoptotic process [PRAMEF20 inhibits Apoptosis; go]
NTF3: GOBP: negative regulation of apoptotic process [NTF3 inhibits Apoptosis; go]
HHIP: GOBP: negative regulation of apoptotic process [HHIP inhibits Apoptosis; go]
PRDX2: GOBP: negative regulation of apoptotic process [PRDX2 inhibits Apoptosis; go]
